# cartilage condensation (GO:0001502)

Organism: Mus musculus
Source: miEAA, GO Annotations indirect mature

microRNAs (62):
- mmu-miR-669i
- mmu-miR-758-3p
- mmu-miR-1192
- mmu-miR-501-5p
- mmu-miR-9-5p
- mmu-miR-511-3p
- mmu-miR-17-5p
- mmu-miR-202-3p
- mmu-miR-30e-5p
- mmu-miR-669f-3p
- mmu-miR-21a-5p
- mmu-miR-141-3p
- mmu-miR-343
- mmu-miR-324-3p
- mmu-miR-31-5p
- mmu-miR-381-3p
- mmu-miR-214-3p
- mmu-miR-712-5p
- mmu-miR-208a-3p
- mmu-miR-466k
- mmu-miR-219a-5p
- mmu-miR-592-5p
- mmu-miR-181a-5p
- mmu-miR-466n-5p
- mmu-miR-122-5p
- mmu-miR-23b-3p
- mmu-miR-124-5p
- mmu-miR-466l-5p
- mmu-miR-26a-5p
- mmu-miR-29b-3p
- mmu-miR-124-3p
- mmu-let-7c-5p
- mmu-miR-29a-3p
- mmu-miR-26a-1-3p
- mmu-miR-669j
- mmu-miR-106b-5p
- mmu-miR-669n
- mmu-miR-669k-3p
- mmu-miR-145a-5p
- mmu-miR-200a-3p
- mmu-miR-3473c
- mmu-miR-200c-3p
- mmu-miR-20a-5p
- mmu-miR-539-3p
- mmu-miR-223-3p
- mmu-miR-23a-3p
- mmu-miR-669b-5p
- mmu-miR-448-3p
- mmu-miR-669h-3p
- mmu-miR-7b-5p
- mmu-miR-425-5p
- mmu-miR-495-3p
- mmu-miR-202-5p
- mmu-miR-200b-3p
- mmu-miR-466d-5p
- mmu-miR-675-3p
- mmu-miR-199a-5p
- mmu-miR-2136
- mmu-miR-297a-5p
- mmu-miR-499-5p
- mmu-miR-466i-5p
- mmu-miR-335-3p
